Organism: Homo sapiens
Source: Biocyc, Enrichment Map gene sets

Genes (1):
ASNS

Pathway: L-asparagine biosynthesis
Identifier: ASPARAGINE-BIOSYNTHESIS
